Set: stat5a
Organism: Homo sapiens
Source: Harmonizome dataset GeneRIF Biological Term Annotations
Set type: biological term
Association: gene-biological term associations from literature-supported statements describing functions of genes
Measurement: association by literature curation
signal transducer and activator of transcription 5A. The protein encoded by this gene is a member of the STAT family of transcription factors. In response to cytokines and growth factors, STAT family members are phosphorylated by the receptor associated kinases, and then form homo- or heterodimers that translocate to the cell nucleus where they act as transcription activators. This protein is activated by, and mediates the responses of many cell ligands, such as IL2, IL3, IL7 GM-CSF, erythropoietin, thrombopoietin, and different growth hormones. Activation of this protein in myeloma and lymphoma associated with a TEL/JAK2 gene fusion is independent of cell stimulus and has been shown to be essential for tumorigenesis. The mouse counterpart of this gene is found to induce the expression of BCL2L1/BCL-X(L), which suggests the antiapoptotic function of this gene in cells. Alternatively spliced transcript variants have been found for this gene. [provided by RefSeq, Dec 2013] (NCBI Entrez Gene Database, 6776)

Genes (32):
- NPM1 (nucleophosmin 1)
- AGAP2 (ArfGAP with GTPase domain, ankyrin repeat and PH domain 2)
- PTPN1 (protein tyrosine phosphatase non-receptor type 1)
- CALR (calreticulin)
- IVL (involucrin)
- HPSE (heparanase)
- SOCS2 (suppressor of cytokine signaling 2)
- STK11 (serine/threonine kinase 11)
- STAT3 (signal transducer and activator of transcription 3)
- JAK2 (Janus kinase 2)
- ERBB4 (erb-b2 receptor tyrosine kinase 4)
- HIF1A (hypoxia inducible factor 1 subunit alpha)
- IL3RA (interleukin 3 receptor subunit alpha)
- MIR222 (microRNA 222)
- CD80 (CD80 molecule)
- STAT5A (signal transducer and activator of transcription 5A)
- SAC3D1 (SAC3 domain containing 1)
- IL2RB (interleukin 2 receptor subunit beta)
- MYB (MYB proto-oncogene, transcription factor)
- PGR (progesterone receptor)
- STAT1 (signal transducer and activator of transcription 1)
- TF (transferrin)
- BCL2 (BCL2 apoptosis regulator)
- ALK (ALK receptor tyrosine kinase)
- CDKN1A (cyclin dependent kinase inhibitor 1A)
- STAT5B (signal transducer and activator of transcription 5B)
- FOXO3 (forkhead box O3)
- ITGB1 (integrin subunit beta 1)
- MIR223 (microRNA 223)
- PPARG (peroxisome proliferator activated receptor gamma)
- PRLR (prolactin receptor)
- FYN (FYN proto-oncogene, Src family tyrosine kinase)
